# CCAAT-binding factor complex

Organism: Arabidopsis thaliana
Source: Gene Ontology annotations
Aspect: cellular component
Evidence codes: IBA biological aspect of ancestor; IEA electronic annotation; ISS sequence or structural similarity

A heteromeric transcription factor complex that binds to the CCAAT-box upstream of promoters; functions as both an activator and a repressor, depending on its interacting cofactors. Typically trimeric consisting of NFYA, NFYB and NFYC subunits. In Saccharomyces, it activates the transcription of genes in response to growth in a nonfermentable carbon source and consists of four known subunits: HAP2, HAP3, HAP4 and HAP5.

Genes annotated directly (6):
- NF-YA1 (nuclear factor Y, subunit A1): part of, IEA; ISS PMID:9662544
- NF-YA2 (nuclear factor Y, subunit A2): part of, ISS PMID:9662544
- NF-YA3 (nuclear factor Y, subunit A3): part of, IEA; ISS PMID:9662544
- NF-YB1 (nuclear factor Y, subunit B1): part of, IEA; IBA; ISS PMID:9662544
- NF-YC1 (nuclear factor Y, subunit C1): part of, ISS PMID:9662544
- NF-YC2 (nuclear factor Y, subunit C2): part of, ISS PMID:9662544

Genes annotated directly: part of, IEA; IBA (9):
- NF-YB8 (nuclear factor Y, subunit B8)
- NF-YB3 (nuclear factor Y, subunit B3)
- LEC1 (Histone superfamily protein)
- NF-YB2 (nuclear factor Y, subunit B2)
- NF-YB7 (nuclear factor Y, subunit B7)
- NF-YB5 (nuclear factor Y, subunit B5)
- NF-YB4 (nuclear factor Y, subunit B4)
- NF-YB6 (nuclear factor Y, subunit B6)
- NF-YB10 (nuclear factor Y, subunit B10)

Genes annotated directly: part of, IEA (6):
- NF-YA10 (nuclear factor Y, subunit A10)
- NF-YA4 (nuclear factor Y, subunit A4)
- NF-YA5 (nuclear factor Y, subunit A5)
- NF-YA6 (nuclear factor Y, subunit A6)
- NF-YA8 (nuclear factor Y, subunit A8)
- NF-YA9 (nuclear factor Y, subunit A9)

Identifier: GO:0016602
Parent terms: is a RNA polymerase II transcription regulator complex
